# STK40

Organism: Homo sapiens
Source: miEAA, miRTarBase mature

microRNAs (56):
- hsa-miR-2276-5p
- hsa-miR-7114-3p
- hsa-miR-660-3p
- hsa-miR-217-5p
- hsa-miR-6728-3p
- hsa-miR-4722-5p
- hsa-miR-5196-3p
- hsa-miR-20a-3p
- hsa-miR-4469
- hsa-miR-4768-3p
- hsa-miR-6892-3p
- hsa-miR-4747-3p
- hsa-miR-18a-3p
- hsa-miR-593-3p
- hsa-miR-615-3p
- hsa-miR-3121-5p
- hsa-miR-4723-3p
- hsa-miR-3155b
- hsa-miR-1470
- hsa-miR-103a-3p
- hsa-miR-6807-3p
- hsa-miR-7106-3p
- hsa-miR-3183
- hsa-miR-7111-3p
- hsa-miR-6749-3p
- hsa-miR-7155-3p
- hsa-miR-3977
- hsa-miR-4313
- hsa-miR-1178-3p
- hsa-miR-31-5p
- hsa-miR-1913
- hsa-miR-6886-5p
- hsa-miR-4750-3p
- hsa-miR-940
- hsa-miR-642a-5p
- hsa-miR-106b-5p
- hsa-miR-6769b-3p
- hsa-miR-1180-5p
- hsa-miR-196a-5p
- hsa-let-7d-5p
- hsa-miR-5193
- hsa-miR-6845-3p
- hsa-miR-4482-3p
- hsa-miR-718
- hsa-miR-3136-3p
- hsa-miR-324-3p
- hsa-miR-7-5p
- hsa-miR-484
- hsa-miR-6885-3p
- hsa-miR-3155a
- hsa-miR-7159-3p
- hsa-miR-4667-3p
- hsa-miR-572
- hsa-miR-4690-5p
- hsa-miR-3934-3p
- hsa-miR-183-5p
